Organism: Homo sapiens
Source: Rat Genome Database disease ontology annotations
Evidence codes: EXP inferred from experiment; IAGP association of genotype and phenotype

Genes annotated directly (3):
- APTX (aprataxin): EXP from CTD; IAGP from ClinVar; IAGP from OMIM; 9 more | susceptibility, IAGP PMID:12196655
- PNKP (polynucleotide kinase 3'-phosphatase): IAGP from ClinVar PMID:16199547
- SETX (senataxin): IAGP from ClinVar PMID:32488064

Disease: early-onset ataxia with oculomotor apraxia and hypoalbuminemia
An autosomal recessive cerebellar ataxia that is characterized by progressive cerebellar ataxia including oculomotor apraxia, severe neuropathy and hypoalbuminemia, has material basis in autosomal recessive inheritance of mutation in the APTX gene.
Identifier: DOID:0050754
Synonyms: adult-onset ataxia with oculomotor apraxia; AOA; AOA1; ataxia-oculomotor apraxia 1; ataxia-oculomotor apraxia syndrome; Ataxia-telangiectasia-like syndrome
Parent terms: is a autosomal recessive cerebellar ataxia; is a apraxia; is a Hypoalbuminemia
